Organism: Homo sapiens
Source: Enrichr library DisGeNET
Set type: genes associated with a disease
Resource: https://www.disgenet.org

Genes (9):
ARHGEF3, GATA1, HBA1, HBA2, IRX5, PUS1, SLC11A2, STEAP3, TF

Set: Hypochromic anemia
